# structural constituent of cytoplasmic lattice

Organism: Homo sapiens
Source: Gene Ontology annotations
Aspect: molecular function
Evidence codes: IDA direct assay; IEA electronic annotation; ISS sequence or structural similarity

The action of a molecule that contributes to the structural integrity of cytoplasmic lattice of the the mammalian ooplasm.

Genes annotated directly (5):
- KHDC3L (KH domain containing 3 like, subcortical maternal complex member): enables, ISS
- NLRP5 (NLR family pyrin domain containing 5): enables, ISS
- OOEP (oocyte expressed protein): enables, ISS
- PADI6 (peptidyl arginine deiminase 6): enables, IDA (part of protein storage; occurs in cytoplasmic lattice) PMID:37922900; IEA
- TLE6 (TLE family member 6, subcortical maternal complex member): enables, IDA (part of protein storage; occurs in cytoplasmic lattice) PMID:37922900; IEA

Identifier: GO:0140094
Parent terms: is a structural molecule activity
